GO term: protein insertion into ER membrane by stop-transfer membrane-anchor sequence
Species: Bos taurus
Database: Gene Ontology annotations
Description: A process of protein insertion into the endoplasmic reticulum (ER) membrane in which stop-transfer membrane-anchor sequences become an ER membrane spanning helix.
Identifier: GO:0045050
Synonyms: protein insertion into endoplasmic reticulum membrane by stop-transfer membrane-anchor sequence; protein insertion into ER membrane, stop-transfer membrane-anchor sequence mediated; protein-endoplasmic reticulum insertion by stop-transfer membrane-anchor sequence; protein-ER insertion by stop-transfer membrane-anchor sequence; stop-transfer membrane-anchor sequence mediated protein insertion into ER membrane
Parent terms: is a protein insertion into ER membrane
Aspect: biological process
Evidence codes: IBA biological aspect of ancestor; IEA electronic annotation; ISS sequence or structural similarity

Genes annotated directly (11):
- EMC1 (ER membrane protein complex subunit 1): involved in, IBA; IEA
- EMC7 (ER membrane protein complex subunit 7): involved in, ISS
- EMC3 (ER membrane protein complex subunit 3): involved in, ISS; IEA
- WNK1 (WNK lysine deficient protein kinase 1): involved in, IEA
- EMC4 (ER membrane protein complex subunit 4): involved in, ISS; IEA
- MMGT1 (membrane magnesium transporter 1): involved in, ISS
- EMC10 (ER membrane protein complex subunit 10): involved in, ISS; IBA
- EMC9 (ER membrane protein complex subunit 9): involved in, IBA; IEA
- EMC6 (ER membrane protein complex subunit 6): involved in, IEA; ISS
- EMC2 (ER membrane protein complex subunit 2): involved in, IEA; ISS
- EMC8 (ER membrane protein complex subunit 8): involved in, IBA; IEA; ISS
